TNFRSF10B
Homo sapiens, miEAA, NPInter mature

microRNAs (65):
- hsa-miR-106a-3p
- hsa-miR-106b-3p
- hsa-miR-1299
- hsa-miR-130a-3p
- hsa-miR-133a-3p
- hsa-miR-133b
- hsa-miR-141-3p
- hsa-miR-145-3p
- hsa-miR-17-3p
- hsa-miR-181a-3p
- hsa-miR-181b-5p
- hsa-miR-181c-3p
- hsa-miR-181d-5p
- hsa-miR-200a-3p
- hsa-miR-20a-3p
- hsa-miR-20b-3p
- hsa-miR-21-3p
- hsa-miR-2117
- hsa-miR-216a-3p
- hsa-miR-23a-3p
- hsa-miR-23b-3p
- hsa-miR-297
- hsa-miR-302a-3p
- hsa-miR-302b-3p
- hsa-miR-302c-3p
- hsa-miR-302d-3p
- hsa-miR-302e
- hsa-miR-30a-3p
- hsa-miR-30b-3p
- hsa-miR-30c-1-3p
- hsa-miR-30d-3p
- hsa-miR-30e-3p
- hsa-miR-3149
- hsa-miR-3161
- hsa-miR-3163
- hsa-miR-3202
- hsa-miR-323b-3p
- hsa-miR-331-3p
- hsa-miR-369-3p
- hsa-miR-372-3p
- hsa-miR-373-3p
- hsa-miR-4262
- hsa-miR-4279
- hsa-miR-4281
- hsa-miR-488-3p
- hsa-miR-489-3p
- hsa-miR-512-3p
- hsa-miR-517-5p
- hsa-miR-519d-3p
- hsa-miR-520a-3p
- hsa-miR-520b-3p
- hsa-miR-520c-3p
- hsa-miR-520d-3p
- hsa-miR-520e-3p
- hsa-miR-526b-3p
- hsa-miR-548c-3p
- hsa-miR-548t-5p
- hsa-miR-561-3p
- hsa-miR-570-3p
- hsa-miR-587
- hsa-miR-590-3p
- hsa-miR-641
- hsa-miR-651-5p
- hsa-miR-9-3p
- hsa-miR-93-3p
